DLAT
Homo sapiens, miEAA, miRTarBase mature

microRNAs (6):
- hsa-miR-8085
- hsa-miR-5192
- hsa-miR-10b-5p
- hsa-miR-615-3p
- hsa-miR-6731-5p
- hsa-let-7b-5p
